PMC10217757__F1
Homo sapiens, Harmonizome dataset PFOCR Pathway Figure Associations 2024

Specific Features of Focal Cortical Dysplasia in Tuberous Sclerosis Complex (Pathway Figure Optical Character Recognition, )

Study: PMC10217757
Link: https://pfocr.wikipathways.org/figures/PMC10217757__F1.html
Set type: pathway
Association: protein-pathway associations extracted from figures in published literature
Measurement: association by literature curation

Genes (8):
- TSC1 (TSC complex subunit 1)
- DEPTOR (DEP domain containing MTOR interacting protein)
- RPTOR (regulatory associated protein of MTOR complex 1)
- MTOR (mechanistic target of rapamycin kinase)
- AKT1S1 (AKT1 substrate 1)
- TSC2 (TSC complex subunit 2)
- TBC1D7 (TBC1 domain family member 7)
- RHEB (Ras homolog, mTORC1 binding)
